Organism: Homo sapiens
Source: Enrichr library Rummagene signatures
Set type: gene sets mined from supplementary tables of open-access papers
Resource: https://rummagene.com/

Labelled up (446):
XRN1, DDIT4, BNIP3L, ANKZF1, ERMP1, RABGAP1L, AGTPBP1, ZFP36, MTHFR, TRIT1, WSB1, RBBP6, IDS, VEZT, HSDL1, ABCB6, RNF187, NOP53, GAPDH, TMEM145, NBAS, GPHN, GALK1, ZNG1B, ARG2,
MAN1B1, EDEM2, ZNF653, PIGP, SLC25A37, NOL3, IKBIP, ACAD11, P4HB, EPHX2, ARRDC4, STC2, INTS1, EPC1, TRIB2, H3C15, ZNF672, ALDH18A1, NPL, H3C14, OPN3, LHPP, NISCH, FECH, DYNC2I1,
ECH1, IRF2BP2, DIXDC1, MUC1, MCCC1, ZNF124, GUK1, LIMA1, CLASP1, TRIM68, NDUFB8, PSRC1, NAMPT, CABIN1, RASA1, XYLT2, RAB6D, RBPJ, ZNF395, SFT2D3, DNAJB2, RIOK3, HELZ, H2AC4, UBE2H,
CTDSP1, JMJD6, RHOT1, SCAMP1, AZI2, CLK3, MRI1, DNM2, ELAPOR2, CLCN3, XPNPEP1, PPCS, AKR7L, RPRD1A, ZNF25, RUSF1, SERGEF, H3C13, SEC61G, NDRG1, ATG10, INSIG1, ZER1, TMED4, RHPN2,
ADPRS, GTF2IRD2B, EEF1A2, XK, ADORA2B, SLC41A1, PKNOX1, ACTR1B, LRRC8D, SCCPDH, BCKDHA, RAB6A, UGP2, JUN, APBB3, SMAP1, RCSD1, MYO9A, VEGFA, PAFAH2, GPRC5C, COG6, ZNG1E, DHX40, UNC119,
PLA2G15, CISH, SLC2A1, PHF10, RCN3, IP6K1, CYB5D2, CUL9, C1GALT1, RPAP2, DUSP23, STX16, MYLIP, WASHC3, BTAF1, DENND4C, GLTP, PARP6, DUSP5, FBXO21, HPS1, TLCD3A, CDKN2C, CRELD1, ATM,
RTL8B, PHKA2, SERPINB1, MAP3K6, ATF3, PAQR7, DET1, GAD1, MED15, CREG1, PCNT, ZNF12, TMEM39B, DDHD2, FIG4, JARID2, CHSY1, USP34, FEM1C, SLC35E1, UNC93B1, ENDOG, XPO6, PRKRIP1, AGPAT5,
PFKFB3, P2RX4, SNX27, LPIN2, FAM162A, SAP30, PTTG1IP, POFUT4, DMTF1, DHRS13, ALOX5, CITED2, PARP16, ZNG1C, AIG1, LONP2, MGAT1, BNIP3, DIPK2A, PFKL, ZDHHC9, TMSB10, CIC, PHYH, SIAH2,
ZNF770, YIPF5, ZC3HAV1, ALAD, KDM5B, LMAN1, SMG1, MAP2K1, ENO2, DNPEP, UBE2Z, THNSL1, ZNF557, MAP3K8, TUBB6, PNPLA8, RHBDD1, DPP7, PEX1, LGALS1, RER1, PAIP2, RTL8C, RPS29, WHR1,
AFF4, TBC1D9B, ZNF318, TBC1D20, LDHA, CRBN, CTNNBIP1, HYAL3, LYPLAL1, SLC25A36, RHPN2P1, H2AC8, LCOR, EOLA2, DYNC1H1, GBE1, RNASET2, CPT2, CILK1, GCHFR, TPI1, NGLY1, PFKFB4, ATG16L2, UFSP2,
ANKRD12, NIT2, AKAP11, RNMT, TNIP1, APAF1, NEIL2, ARHGAP45, ACADS, MAN1A2, D2HGDH, UBXN6, FAHD1, UBXN4, MTA3, ZNF511, CDKN2D, ANXA5, SH3BGRL3, FCHO2, DARS1, PDIA6, RNF181, ZNF670, SGSM2,
PLEKHA2, ACAD10, PGK1, H3C2, VKORC1, AK2, ATRN, ZNF558, ZNG1F, TKFC, CHD6, TMEM144, VPS37D, LRRC41, WRNIP1, ZBTB35, DCAF6, HDHD5, APOM, DDX41, ADARB1, COMMD3, VPS26C, SIDT2, MACO1,
HDAC6, TMEM9, HCFC1R1, SERTAD2, ELL2, RTL8A, BPHL, HMGCL, VEGFB, ATG9A, SUCLG2, GCLC, TMEM273, GEMIN8, CRKL, ZFYVE19, TBC1D2B, ZNF2, OFD1, DDX50, MPP1, ATP7B, CA8, ZNF280D, FBXL3,
PRDX2, THBS3, HAGH, PPP2R5B, MADD, HDAC3, EHD4, GLT8D1, PGRMC2, MANBA, NPHP3, GPN2, CNOT2, PDCD4, LEP, MTR, NCKIPSD, EOLA1, STXBP2, ZDHHC17, GANAB, EEF2K, TFIP11, MAN2C1, NRIP3,
TRAPPC5, P4HA1, GALC, VANGL2, NUDT18, ALKBH5, TRADD, ERO1A, SGF29, FIBP, CCDC22, GFI1B, CEBPB, WDR26, P4HA2, ALDOC, BABAM2, SMYD2, RAB11FIP5, AKR7A2, ANKRD37, BCL7C, TMEM263, TPP1, ZNF248,
CAVIN1, CCPG1, SLC6A6, RAB40C, GMPPA, ZNG1A, H2BC5, PPME1, INSIG2, GTF2IRD2, MYL6B, FOXO3, SLC35E3, PTPRF, CMIP, ZNF136, ST3GAL3, SNAPC3, NARF, FHIP1B, SNX25, QSOX2, KLHDC2, DUSP3, CTXN1,
PLD3, GATD3, PRMT2, TRPT1, HEXD, YEATS2, MIB2, PIP5K1C, CDKN1C, LZTS2, AGRN, ZBTB25, QSOX1, MPI, TMEM18, SLC9A8, TRIOBP, LNPK, AKR7A3, GLG1, IMMP2L, GPT2, SNTA1, ZMYM2, LONP1,
PLIN2, SIN3B, MDP1, SPRY2, IDH3G, STAT1, TCTA, FCSK, PGLS, PDPR, IFT52, FEZ2, DNASE1L1, MZF1, RAB6C, RRAS, KLF13, SYS1, NR2C1, CBLB, SPACDR

Set: PMC6935105-40170 2019 206 MOESM9 ESM.xlsx-HIF1 Up VENN-442 Common Elements In HIF1 Peaks And HIF1 Genes
Study: PMC6935105
